Organism: Mus musculus
Source: MouseCyc, ConsensusPathDB

Genes (1):
Agmat

Pathway: arginine degradation III (arginine decarboxylase/agmatinase pathway)
